microRNA set: melanocortin receptor activity (GO:0004977)
Species: Mus musculus
Database: miEAA, GO Annotations indirect mature

microRNAs (17):
- mmu-miR-1981-5p
- mmu-miR-200a-3p
- mmu-miR-302a-3p
- mmu-miR-3110-5p
- mmu-miR-302d-3p
- mmu-miR-150-5p
- mmu-miR-664-3p
- mmu-miR-105
- mmu-miR-1964-5p
- mmu-miR-295-3p
- mmu-miR-1971
- mmu-miR-291a-3p
- mmu-miR-5127
- mmu-miR-294-3p
- mmu-miR-5125
- mmu-miR-302b-3p
- mmu-miR-141-3p
